# GTF2I (general transcription factor IIi)

Organism: Homo sapiens
Source: ChEA3 tissue library, adipose
Content: genes co-expressed with the factor in samples of this tissue

Co-expressed genes (300):
PLEKHM3, KDM3B, SMARCA2, SP1, PALM2AKAP2, CH17-472G23.4, ATP9A, SIK2, ASH1L, ASXL2, FYCO1, NSD3, KIF13A, KIF16B, ZNF621, TRIM44, ATF7IP, CFLAR, SYNRG, UTRN, SOX5, TAF1, CTD-2245F17.3, L3MBTL1, SCAF11,
CRYBG3, ATF7, KANSL1L, TTC3, GIT2, GPATCH8, ATXN1L, ZNF587, WNK1, GIGYF2, MRTFB, PPP1R12B, FOXN3, NCOA1, ARHGAP21, GOLGA8R, USF3, ZKSCAN8, TFDP2, PCDHB13, MARCHF6, ITSN1, DIAPH2, KAT6B, TCEANC2,
WHAMMP3, DDI2, STAG3, SYNJ2BP, FIGN, BICRAL, DICER1, DMD, SMARCC2, APBB2, ITSN2, HERC1, SCAND2P, DNAAF9, EXOC6B, ZNF704, LRRC37A17P, SETD7, NR2C2, PCYOX1, DENND11, ICE1, ZNF532, THSD7A, STARD9,
AR, BCL2, TMED8, PDZD2, PPFIA1, SPEN, ANO6, EIF4EBP2, GPATCH2L, MPDZ, UBR3, CAPS2, MED13L, TAF8, ZNF366, ZNF280D, B4GALNT2, TEAD1, ZNF592, EP300, ZNF708, BX004987.1, ZNF611, CHD6, PCM1,
FOXJ3, AKAP11, PIKFYVE, TRIM66, AFF1, TUT4, SCAI, ZC3H11A, DDR2, RNF150, KIAA1671, ARHGAP31, CDC42BPA, NPIPB4, GOLGB1, LRRC37A16P, SIN3A, NRDE2, LONP2, TANC1, AC013461.1, CLASP2, ZNF737, HECTD4, TNS1,
KCNB1, COBLL1, LAMA4, STARD13, RALGAPA2, RBM28, NCBP3, GOLGA4, COL25A1, ZBTB37, ESYT2, ZC3H6, ZNF808, YLPM1, BRAF, ZNF417, SPEF2, C2CD2, SYNJ1, HELZ, GAB1, KLHL24, MCC, SORBS1, TTC21B,
PIK3C2A, KIF1B, TNRC6A, FRMD4A, RP11-1023L17.1, BAZ2B, CCSER2, NFAT5, RFC1, PHLDB2, TTF2, INO80D, ATP2B4, ZNF701, KMT2A, ZNF141, PPP1R9A, RMND5A, ABCC9, DOCK1, ZNF549, ZSCAN25, ATOSA, BLTP1, SHROOM4,
ZNF41, MDM4, ZNF471, HP1BP3, TAB3, EPB41L2, ZSCAN30, SBF2, SECISBP2, BAZ2A, ZNF776, ZNF736, MIA3, TLN2, PHF3, THAP6, TACC1, FAM13A, GARRE1, GALR1, CEP126, PARD3B, DZIP3, MTMR3, ARHGEF6,
CACHD1, GON4L, TJP1, GPR155, SCAPER, ZNF33A, HIP1, PFN1P2, NUMA1, ZNF667, AK9, SOS1, CDS2, NBPF19, MYCBP2, FGD4, ZNF347, KMT2C, KRIT1, NCOA2, XRN1, BDP1, PER3, ZNF605, MSH3,
FZD4, MCPH1, FRYL, LRRC37A4P, ZBTB44, PTPRM, SH3D19, ZNF160, TPR, TRMT10B, ITGA9, RBSN, ZNF106, TTC3P1, MTMR12, ACADSB, BP-2189O9.2, DPP8, LNPEP, CSPG4P12, CTD-2554C21.2, CARINH, POLK, KMT2E, LRIG2,
SERINC5, SEC24B, CDK12, PREX2, MAML3, RP11-274B21.1, ZNF431, SPG11, DAAM2, SYNM, CLCC1, MPV17L, APOL6, CEP68, MKLN1, MCM9, DDX17, ZNF429, ANKHD1-EIF4EBP3, OGA, CHD9, USP13, NHSL2, HIPK2, NUP214,
BMS1P1, MARF1, ZNF75D, FAM120B, MLLT10, SNX1, SETD2, ALPK1, ZNF529, ERV3-1, GABPB2, PTPN11, KIDINS220, SECISBP2L, PTPN4, ELK4, ZNF677, ZZEF1, ZNF208, PRICKLE2, ZNF292, ARHGEF7, WASH5P, AC024560.3, FREM1
